Organism: Rattus norvegicus
Source: Rat Genome Database disease ontology annotations
Evidence codes: ISO sequence orthology; ISS sequence or structural similarity

Genes annotated directly (1):
- C1h19orf12 (similar to human chromosome 19 open reading frame 12): ISO from OMIM; ISO from ClinVar PMID:17576681; ISS from MouseDO

Disease: neurodegeneration with brain iron accumulation 4
A neurodegeneration with brain iron accumulation that has material basis in autosomal recessive inheritance of mutation in the C19orf12 gene on chromosome 19q12.
Identifier: DOID:0110738
Synonyms: MITOCHONDRIAL PROTEIN-ASSOCIATED NEURODEGENERATION; MPAN; NBIA4; NBIA due to C19orf12 mutation; neurodegeneration with brain iron accumulation due to C19orf12 mutation; neurodegeneration with brain iron accumulation type 4
Parent terms: is a autosomal recessive disease; is a neurodegeneration with brain iron accumulation
